ARC
Homo sapiens, Harmonizome dataset Pathway Commons Protein-Protein Interactions

activity-regulated cytoskeleton-associated protein.  (NCBI Entrez Gene Database, 23237)

Link: http://www.ncbi.nlm.nih.gov/gene/23237
Set type: interacting protein
Association: protein-protein associations from low-throughput or high-throughput protein-protein interaction data
Measurement: association by data aggregation

Genes (22):
GTF2E1, SMARCA4, MED21, TUBB, GTF2F1, DLG4, SMARCB1, UBC, SMARCE1, MED1, SMARCC1, GTF2E2, SMARCD1, SMARCC2, ACTA1, GTF2A1, UBE3A, KRT15, TAF1, ACTL6A, GTF2B, GTF2H4
